Organism: Drosophila melanogaster
Source: Alliance of Genome Resources curated wild-type expression

Genes expressed here (1):
- SIFa (SIFamide): (wandering third instar larval stage, immunohistochemistry) PMID:15219831

Further genes annotated to more specific terms (50):
- ctrip (circadian trip)
- Crz (Corazonin)
- amon (amontillado)
- FMRFa (FMRFamide)
- Vsx1 (Visual system homeobox 1)
- Dh44 (Diuretic hormone 44)
- nmo (nemo)
- 5-HT1A (5-hydroxytryptamine (serotonin) receptor 1A)
- Mi-2 (Mi-2)
- lola (longitudinals lacking)
- bero (belly roll)
- Nak (Numb-associated kinase)
- gce (germ cell-expressed bHLH-PAS)
- Lk (Leucokinin)
- ITP (Ion transport peptide)
- Eip75B (Ecdysone-induced protein 75B)
- CCHa2-R (CCHamide-2 receptor)
- Hug (Hugin)
- CenB1A (Centaurin beta 1A)
- E2f1 (E2F transcription factor 1)
- CCAP (Crustacean cardioactive peptide)
- AstA-R1 (Allatostatin A receptor 1)
- Burs (Bursicon)
- lncRNA:CR43857 (long non-coding RNA:CR43857)
- Ilp2 (Insulin-like peptide 2)
- ATP7 (ATP7)
- Tbh (Tyramine beta hydroxylase)
- Lkr (Leucokinin receptor)
- Eh (Eclosion hormone)
- sNPF-R (short neuropeptide F receptor)
- Ms (Myosuppressin)
- Ilp1 (Insulin-like peptide 1)
- Mob2 (Mob2)
- sNPF (short neuropeptide F precursor)
- Dsk (Drosulfakinin)
- Met (Methoprene-tolerant)
- Lgr3 (Leucine-rich repeat-containing G protein-coupled receptor 3)
- Capa (Capability)
- l(2)02321 (lethal (2) 02321)
- Fas2 (Fasciclin 2)
- Ilp5 (Insulin-like peptide 5)
- mrt (martik)
- l(2)Mai179
- sqz (squeeze)
- ChAT (Choline acetyltransferase)
- spri (sprint)
- Ilp3 (Insulin-like peptide 3)
- Ptth (Prothoracicotropic hormone)
- Lk6 (Lk6 kinase)
- Pdf (Pigment-dispersing factor)

Structure: larval ring gland projection neuron
Larval neuron that has its soma in the central nervous system and projects through the nervus corporis cardiaci (Huckesfeld et al., 2021). It releases neuropeptide in the ring gland or aorta via non-synaptic dense core vesicles (Huckesfeld et al., 2021).
Identifier: FBbt:00051985
Synonyms: larval RG PN; larval RGN; larval ring gland PN; RPN
Parent terms: is a larval peptidergic neuron
Child terms with annotated genes: larval Eh neurosecretory neuron (6); larval corpus cardiacum-innervating Hugin neuron (5); larval Dh44 neuron of pars intercerebralis (1); larval Ms cell of pars intercerebralis (3); larval subesophageal Capability neuron (4); larval insulin secreting cell of pars intercerebralis (30); larval neurosecretory cell of pars lateralis (17)
